Protein coat complexes
Homo sapiens, HGNC gene groups

References: PMID:31399000.

Identifier: HGNC group 1961
Child terms with annotated genes: Adaptor related protein complexes (AP) (28); Coat protein complex I (COP) (9); Coat protein complex II (11)

Adaptor related protein complexes (AP) (28):
AP1B1, AP1G1, AP1G2, AP1M1, AP1M2, AP1S1, AP1S2, AP1S3, AP2A1, AP2A2, AP2B1, AP2M1, AP2S1, AP3B1, AP3B2, AP3D1, AP3M1, AP3M2, AP3S1, AP3S2, AP4B1, AP4E1, AP4M1, AP4S1, AP5B1,
AP5M1, AP5S1, AP5Z1

Coat protein complex I (COP) (9):
COPZ2 COPA COPG2 ARCN1 COPB2 COPZ1 COPE COPG1 COPB1

Coat protein complex II (11):
- SEC24A (SEC24 homolog A, COPII component)
- SAR1B (secretion associated Ras related GTPase 1B)
- SEC23B (SEC23 homolog B, COPII component)
- SEC24D (SEC24 homolog D, COPII component)
- SEC31A (SEC31 homolog A, COPII component)
- SEC13 (SEC13 homolog, nuclear pore and COPII component)
- SEC23A (SEC23 homolog A, COPII component)
- SEC24C (SEC24 homolog C, COPII component)
- SEC24B (SEC24 homolog B, COPII component)
- SEC31B (SEC31 homolog B, COPII component)
- SAR1A (secretion associated Ras related GTPase 1A)
